Organism: Homo sapiens
Source: miEAA, miRTarBase mature

microRNAs (67):
- hsa-miR-106a-5p
- hsa-miR-106b-5p
- hsa-miR-1273h-5p
- hsa-miR-149-3p
- hsa-miR-17-5p
- hsa-miR-1827
- hsa-miR-188-5p
- hsa-miR-20a-5p
- hsa-miR-20b-5p
- hsa-miR-214-5p
- hsa-miR-298
- hsa-miR-30b-3p
- hsa-miR-3192-5p
- hsa-miR-3689a-3p
- hsa-miR-3689b-3p
- hsa-miR-3689c
- hsa-miR-369-3p
- hsa-miR-374a-5p
- hsa-miR-374b-5p
- hsa-miR-374c-5p
- hsa-miR-3929
- hsa-miR-4478
- hsa-miR-4649-3p
- hsa-miR-4722-5p
- hsa-miR-4728-5p
- hsa-miR-4768-3p
- hsa-miR-4780
- hsa-miR-485-5p
- hsa-miR-490-3p
- hsa-miR-519a-3p
- hsa-miR-519b-3p
- hsa-miR-519c-3p
- hsa-miR-519d-3p
- hsa-miR-526b-3p
- hsa-miR-548ac
- hsa-miR-548at-3p
- hsa-miR-548ay-3p
- hsa-miR-548bb-3p
- hsa-miR-548d-3p
- hsa-miR-548h-3p
- hsa-miR-548z
- hsa-miR-5690
- hsa-miR-5692b
- hsa-miR-5692c
- hsa-miR-623
- hsa-miR-6514-3p
- hsa-miR-655-3p
- hsa-miR-665
- hsa-miR-6746-5p
- hsa-miR-6771-5p
- hsa-miR-6779-5p
- hsa-miR-6780a-5p
- hsa-miR-6780b-3p
- hsa-miR-6785-5p
- hsa-miR-6799-5p
- hsa-miR-6808-5p
- hsa-miR-6811-3p
- hsa-miR-6866-3p
- hsa-miR-6883-5p
- hsa-miR-6884-5p
- hsa-miR-6893-5p
- hsa-miR-7106-5p
- hsa-miR-7160-5p
- hsa-miR-7851-3p
- hsa-miR-7977
- hsa-miR-93-5p
- hsa-miR-940

microRNA set: ZNF681
